aortic valve disease 3
Danio rerio, Alliance of Genome Resources disease annotations

A bicuspid aortic valve disease that is characterized by aortic stenosis and/or bicuspid aortic valve, associated in some patients with aneurysm of the aortic root and/or ascending aorta and that has material basis in heterozygous mutation in the ROBO4 gene on chromosome 11q24.

Identifier: DOID:0080977
Synonyms: AOVD3; ROBO4-related condition
Parent terms: is a autosomal dominant disease; is a bicuspid aortic valve disease; is a congenital heart disease
Evidence codes: IEA electronic annotation

Associated genes (1):
- robo4 (roundabout, axon guidance receptor, homolog 4 (Drosophila)): implicated via orthology, IEA based on ROBO4 (Hsa)
